Organism: Homo sapiens
Source: ChIP-Atlas target genes
Method: ChIP-seq peaks within 1 kb of the transcription start site, averaged over public experiments; at most 1,000 genes are listed

Genes ranked by mean peak score (1000):
NBN NPAS4 SNIP1 XKR7 IQSEC3 WDR62 THAP8 CILK1 TAF1A ATP9B IFNGR1 MMP25 UBR4 MTRNR2L2 INSM2 MCCC2 HTR5A SART3 ISCU RAB37 CELSR3 CPLX2 CASC3 MTRNR2L8 ORMDL3
PARP2 ABCA3 ARL4A L1CAM CAPNS1 LMCD1 IFFO1 PLD3 C19orf47 GLRA1 KNSTRN BARHL1 NAXE CHGB CDC42BPA TRIM37 MANBA KLHDC10 NECAP2 RANBP3 CIC SCRT1 P4HA1 HNRNPF LHFPL5
EPHA10 CDK5RAP1 MTFR2 ASXL2 STX16 RGCC CAMK2N1 TDG SCRT2 SLC39A3 AHCY GBE1 TIGD1 EIF4E2 MTF2 NTSR2 GDAP1L1 PTPRS ARK2N ABCC6 RBM28 VGF PLEKHG5 KCNK5 SLC44A1
ANKRD36 PKP4 MED23 STAT6 CHRNB2 SST CREM SNAP25 STAT2 HPCA KCNK12 PLS1 NIBAN1 ANKRD36C MARCHF7 STXBP6 HMGN3 C12orf57 NPPB SLC7A6OS PRMT7 RABGGTA FOXA2 STMN3 MRPS9
TEX19 NFYC TEDC2 ZNF527 RABGAP1L POLR2J3 FAM227B DTWD1 CDKN3 IPO4 HES3 HEMK2 PMS2 AIMP2 FAM111B OGDHL SIRPB1 KLF11 GCFC2 BMS1 NSFL1C AKAP5 CCNL1 CDIP1 SEZ6
METTL9 GOPC HMGA1 NDUFA2 IK KATNA1 H4C12 CHMP6 LRRC59 CDKN2B USP4 HECTD1 RBBP9 TDRKH MRPL12 TMEFF2 NMRAL1 HMOX2 AGPS ZNF260 USPL1 HMGB1 ZNF829 ZNF568 ANKAR
NFAT5 NBPF1 USP14 RPS7 CYP4F11 NDUFB3 HYCC2 LEMD3 TMEM242 DPY19L4 GTF2H2 COL6A1 YOD1 KDM3A ZNF790 POLR3E GTF2H2C ZNF233 HARS2 HARS1 PLEKHM3 ZNF383 ZC3H6 IRF9 NIBAN3
YJU2B DTD2 ATP6V0E2 HEATR5A CCDC92B NUF2 CFAP69 CBX1 CAMKK1 SCGB1D2 SCFD1 NEURL2 CTSA PCNA NOL7 SNF8 BMP3 TTC23L SRRM3 SLBP DHRS4L2 FANCL CDC73 MRPL27 EME1
DR1 NDUFAF5 ESF1 MRPL44 MAPK8IP2 FN1 MOB4 SSBP1 UBE2Q1 MFF VPS29 RAD9B GGA2 PEX3 NCOA3 ADAT2 LRRC37A3 SERTAD3 ATIC DHCR24 CLUL1 MRPL45 KANSL3 WASHC2C MIIP
MC1R RPL31 CRLS1 MORN3 DNAJC6 DDX1 HAAO ANO3 SCO2 FKBP1A DCAF10 RRN3 SERPINB9 PRKDC MCM4 SVIP CRELD1 CCDC88A POLE4 PTPN4 KIAA1586 RNF130 COPS7B NRL IKZF3
DCAF11 RABL2B DHRS4 ANK1 SEC23A PIP5K1B SNRPB2 MTIF2 GTF3C3 ZNF155 ENOSF1 UNC80 PIK3R3 NME1-NME2 NME1 HDAC4 RBM45 PRMT5 TRDMT1 CHGA E2F6 DNAJC27 NADK2 ZNF420 DCP1A
LTV1 LAMP1 HIRIP3 RTF2 PTPRN GTF2H2C_2 PTP4A2 NUP153 VTA1 NMBR NHLRC1 LOC112694756 DHRS4L1 TM9SF1 TINF2 MRPL21 IGHMBP2 CHRM4 PSMF1 RSPH3 RALGAPA1 PRKD1 H4C11 PRKAR1A CPPED1
CMTR2 RFC1 DSTYK SLC12A5 WDR36 TDP2 DRG2 ACOT13 ZNF219 SEH1L DHDDS ZNF566 GINS1 ZZZ3 RHBG ODC1 EPM2A ZNF337 SCGN PDE11A C2orf69 HSPE1-MOB4 HSPE1 HSPD1 HDAC2
ZNF23 RBSN BRMS1L SRCAP PPP1R3E NEU1 LOC730183 PPP4R3A ZNF425 ZNF398 MRPL40 HIRA EXOSC6 STX18 STK25 RNF141 PET117 KAT14 GDAP1 USP30 TMA16 RANBP2 PPP4R3B AUNIP STAT3
MMP24 AURKAIP1 TMEM222 SLC25A21 HM13 CDK5RAP3 CCDC88C BUD13 TSEN15 EIF4A3 ATP5F1E NDUFS7 C1orf53 FITM2 COPS8 SMG7 SCAND1 EEF2K EFTUD2 EAPP DNAAF19 AJUBA UQCRC2 UBR1 AIP
TRIM44 TCAF1 ATP5F1B RMDN2 GLRX2 ERLEC1 ASB3 FAAH C10orf88 TTC32 OPA1 HBQ1 COMMD1 CCT4 TPRKB RTEL1 MIA2 EFCAB13 AP3S2 SLC24A1 LUC7L INTS14 CNPY3 ZNF783 CPSF1
AGMAT TRIP4 MDP1 TRMT61B THOC3 NOC3L GORASP2 FRG1 ENO1 ROMO1 NFS1 DNAJC11 COQ9 CIAPIN1 ARFGEF2 SLC35A3 EXOC2 LATS1 ACTN2 PCYOX1 LRP6 ZNF71 TCEA2 RTTN LRP2BP
ANKRD37 DEDD AATF TACO1 SRP54 CLN5 TMEM186 PMM2 FAM133B ZFYVE27 DMAP1 XRN2 CDC34 SLC25A10 RNF144B MIPOL1 AAR2 WTAP SOD2 DHX40 RIMOC1 STK4 NRSN2 MRPL58 RPS15A
PRKRA PJVK KCNS1 FBXW2 ARFGAP3 ZNF341 TATDN3 SPNS1 NSL1 MED11 SCNN1G TVP23B NAPB IDH3B FANCD2 ZBTB35 KCNH1 TMC7 NDUFAF1 H4C15 H4C14 GLS2 ZSCAN12 UNK MRPL38
HACE1 THUMPD1 RAB5IF PARL ERCC6L2 ATRN EIF2D CSTF1 AURKA ATP5MC2 SPRING1 RNFT2 GPR137 DENND6A UTS2B TOP3B MBIP EVI5 CCDC50 PLOD1 PCSK9 POGK MNAT1 FERMT1 RPL5
PMPCA PALB2 ENTR1 DCTN5 LONP2 FOCAD ABCC11 SAR1B RAB18 PKIG FNTA ZNF3 MRPL53 UGGT1 TMEM41A PRPF6 LARP1 CNTRL C5 ZBTB45 RNASEH1 PYGB ARL6IP1 ABHD12 SYNCRIP
PPP1R3C PGBD5 CCNC ZNF571 ZNF540 TMEM230 KDSR VPS4A ANAPC11 ALYREF SPOP RSAD1 LSM2 EXOC6B EXD1 CHP1 UTP11 TASOR NR1D1 WDR35 TTC4 THNSL1 ANKRD36B TPM1 THUMPD2
DYNLT2 NEU4 GTF3A GPRC5C ERMARD MED31 C17orf100 RIF1 G2E3 BPTF CPQ CACYBP ZCCHC7 URGCP UBE2D4 NOL11 ACTR3 ZSWIM7 TTC19 RPS10-NUDT3 RPS10 PHOSPHO2 IPO8 GSTK1 CFAP210
SEC14L1 GOT2 PARK7 WDFY1 MRPL3 CYB5R4 ACTL6B RWDD1 RPL27 MRPS23 DNAJC10 VARS2 KCTD18 CCDC107 WDR11 TAF1B PTPN1 PDE1C AMZ2 TRMO TPH2 NDUFAB1 FMNL3 DUSP10 COMMD4
ACAD9 SPDYE14 SPDYE10 SCAMP3 CCDC59 TMEM106B TCFL5 PCTP LRRC1 CCDC43 SNRPD1 TP53I3 TAMM41 SMARCD2 SGTA RPL37 GPN1 CCDC121 SMAP2 SAXO1 RUVBL1 RRAGA PPT1 PMS1 ORMDL1
NCOA5 KLHL9 EEFSEC DDX18 LYSMD3 FRA10AC1 EBAG9 ZNF26 ZMPSTE24 RPS15 MAPK1IP1L CLCN7 CERS6 TBL3 PDE4C HAUS4 BBS5 ANKRD52 UBFD1 SF3A3 PSMD3 PMPCB PDAP1 GRIA2 EARS2
BUD31 RPL10A NRF1 C2CD2 WASF2 TBC1D13 NPB METTL5 MARCHF4 G6PC3 TOR1AIP1 LMF1 CLGN ZSCAN9 SLC22A4 REXO5 PUM2 ERI2 SVOP SPAG16 NUP107 MAP3K14 LYPD5 GRM1 NUBP1
GID8 DIDO1 ZSCAN30 ZSCAN25 TTC7A SPEF2 SLC2A4 PPIG MCFD2 GDI2 DDX46 CSRNP2 AKAIN1 PPP1CB PODXL2 ZMYM5 UMPS TMEM14A PIGO WDR89 SLC25A13 DTWD2 TRIM67 SLX4IP RUSF1
NAA20 IDS EIF2B3 VWC2L SNX17 POLR1H GPR85 FOXRED2 EIF2B4 CWC25 EPS8 CYP20A1 TRMT6 RAD50 PIGU MCM8 FBXO33 CEP295 HDDC2 HBS1L IFT38 RPS3A PGRMC2 NABP1 TEX14
SMG8 RAD51C PRICKLE4 PDE7A METAP1 FRS3 DUS2 DDX28 ZKSCAN8 XKR9 WFDC3 RBM12 PSMC4 LRFN3 LACTB2 DONSON DNTTIP1 CPNE1 ATP6V1B2 WWOX WDR27 RPS20 HS3ST2 CEP68 C6orf120
ZNF286A SNAPC3 SLX1B SLX1A RBBP6 OSGEPL1 OSBPL8 ORM1 MGST2 BOLA2B BOLA2 ABCF1 TUFM TMEM181 SLC25A30 SH2B1 RPS29 NR1H4 COX18 COA3 CNTD1 AKAP19 VPS52 SULT6B1 SPATC1L
SECISBP2L RPS18 MXD1 CEBPZOS AARS2 ZKSCAN2 LDAH BCL7C OTULIN NUDT15 MCUR1 EIF3CL EIF3C CCAR2 ZNF529 UBE2Z SH2D4A PSMD9 MRPL54 HPD DCP1B APBA3 SPRYD7 SLC25A51 RETSAT
PIGF ORC5 E2F4 CRIPT C14orf119 ACIN1 SDR39U1 DBI CRNKL1 CFAP61 C2orf76 TBC1D30 RPP21 GNS CLK4 SNRPC PAFAH2 SMAP1 SAAL1 ERCC3 ERAP1 ZNF391 SNTG1 RHOT2 FAM228B
EIF2S2 BAIAP2 ARID2 AGT RAB7B PSMD7 NET1 NACA ZNF133 IFT56 TSPAN10 TMEM208 RARS1 PMVK NPLOC4 FBXL9P HIBCH ENTPD6 CDCA7 ZNF473 ZNF230 VRK3 VPS33A SF3B6 PPIL4
FUCA2 ERLIN1 EDEM2 ZNF451 RPL37A MRPS31 HERPUD2 H1-4 TRMU TMEM248 SCAMP5 RPL38 RPL12 MRPL17 MIEN1 LRSAM1 KLHL20 DCK CUL9 BOD1L1 ZNF721 TARS3 RAF1 PIGG PGAM5
ANAPC1 ZNF846 ZGPAT VPS16 TCIRG1 PPM1H PCED1A MTERF1 ARFRP1 ZNF582 UBR2 TAF3 SAYSD1 PLEKHG4 LSM12 USP42 TM9SF4 SNRPB SDHAF3 NDUFA10 MOGS ECI1 DHRS13 CNIH1 PDCL3
PCMTD2 NANP GMCL1 CCNT2 C6orf89 BORCS7 ZNF770 TRIM13 SECISBP2 NT5C MIS18BP1 GPCPD1 GPAT3 COCH ADAM17 VRK2 FASTKD4 PTK6 METTL2B MAD2L1BP GSPT1 ERI1 DGAT1 CLEC16A BHLHE40
ZNF879 UCKL1 TMEM101 SLTM SLF1 SLC38A1 KIAA0825 KAT5 GCN1 DCLRE1B CENPS-CORT CENPS AP4B1 STMP1 SLC7A5 RAD54L2 PTDSS1 NDUFB7 MTERF3 LRFN2 FDXACB1 ZNG1E ZNG1C CFAP68 PBLD
PARP1 HNRNPH3 FBXW8 CCR7 APOB ADGRA3 ACBD6 WDR74 ITGAV H4C2 CPSF6 CISD1 ATR RBKS NARS1 MFSD1 LDHA ITPRID2 INTS12 HEXD GSTCD EED CFL2 BABAM2 ZNF184
NOP14 NDRG2 KAZALD1 GRK4 LZTR1 USP37 TPK1 SEC22C PIP4P2 PHF3 NKTR LAMTOR5 GSTA4 GPR78 EDC4 DNAJC25-GNG10 DNAJC25 CPNE4 CNOT9 TM7SF3 TM2D1 SRP68 SMPDL3A PNP MRTFB

Factor: ZNF548 (zinc finger protein 548)
